Relations of Homo sapiens MIR16-2 in curated interaction databases, through Pathway Commons

MIR16-2 interacts with ADARB1 (BioGRID) [PMID 28431233]; AGO2 (BioGRID) [PMID 29955039]; APOBEC3B (BioGRID) [PMID 28431233]; ATF1 (BioGRID) [PMID 28431233]; ATXN2L (BioGRID) [PMID 28431233]; C1QBP (BioGRID) [PMID 28431233]; CPSF1 (BioGRID) [PMID 28431233]; CRTAP (BioGRID) [PMID 28431233]; DARS1 (BioGRID) [PMID 28431233]; DDX1 (BioGRID) [PMID 28431233]; DDX21 (BioGRID) [PMID 28431233]; DDX3X (BioGRID) [PMID 28431233]; DHX36 (BioGRID) [PMID 28431233]; DHX37 (BioGRID) [PMID 28431233]; EIF2AK2 (BioGRID) [PMID 28431233]; EPRS1 (BioGRID) [PMID 28431233]; ERAL1 (BioGRID) [PMID 28431233]; FAM98A (BioGRID) [PMID 28431233]; FIP1L1 (BioGRID) [PMID 28431233]; FUS (BioGRID) [PMID 28431233]; G3BP2 (BioGRID) [PMID 28431233]; HARS2 (BioGRID) [PMID 28431233]; HNRNPA0 (BioGRID) [PMID 28431233]; HNRNPA1 (BioGRID) [PMID 28431233]; HNRNPA2B1 (BioGRID) [PMID 28431233].
MIR16-2 interacts with HNRNPA3 (BioGRID) [PMID 28431233]; HNRNPF (BioGRID) [PMID 28431233]; HNRNPH1 (BioGRID) [PMID 28431233]; HNRNPH2 (BioGRID) [PMID 28431233]; HNRNPH3 (BioGRID) [PMID 28431233]; HNRNPK (BioGRID) [PMID 28431233]; HNRNPL (BioGRID) [PMID 28431233]; HNRNPM (BioGRID) [PMID 28431233]; HNRNPR (BioGRID) [PMID 28431233]; IARS1 (BioGRID) [PMID 28431233]; IGF2BP1 (BioGRID) [PMID 28431233]; IGF2BP2 (BioGRID) [PMID 28431233]; IGF2BP3 (BioGRID) [PMID 28431233]; KARS1 (BioGRID) [PMID 28431233]; LARP7 (BioGRID) [PMID 28431233]; LIN28A (BioGRID) [PMID 28431233]; LRPPRC (BioGRID) [PMID 28431233]; MARS1 (BioGRID) [PMID 28431233]; MATR3 (BioGRID) [PMID 28431233]; MSI2 (BioGRID) [PMID 28431233]; NOL6 (BioGRID) [PMID 28431233]; NONO (BioGRID) [PMID 28431233]; NUDT21 (BioGRID) [PMID 28431233]; PDCD11 (BioGRID) [PMID 28431233]; PRMT1 (BioGRID) [PMID 28431233].
MIR16-2 interacts with PTBP1 (BioGRID) [PMID 28431233]; PTBP3 (BioGRID) [PMID 28431233]; PUF60 (BioGRID) [PMID 28431233]; PURA (BioGRID) [PMID 28431233]; QARS1 (BioGRID) [PMID 28431233]; RARS1 (BioGRID) [PMID 28431233]; RBFOX2 (BioGRID) [PMID 28431233]; RBM14 (BioGRID) [PMID 28431233]; RBM14-RBM4 (BioGRID) [PMID 28431233]; RBM4 (BioGRID) [PMID 28431233]; RBMS1 (BioGRID) [PMID 28431233]; RBMS2 (BioGRID) [PMID 28431233]; RTCA (BioGRID) [PMID 28431233]; RTCB (BioGRID) [PMID 28431233]; SF3B1 (BioGRID) [PMID 28431233]; SF3B2 (BioGRID) [PMID 28431233]; SF3B3 (BioGRID) [PMID 28431233]; SF3B4 (BioGRID) [PMID 28431233]; SFPQ (BioGRID) [PMID 28431233]; STRBP (BioGRID) [PMID 28431233]; SUGP2 (BioGRID) [PMID 28431233]; SYMPK (BioGRID) [PMID 28431233]; SYNCRIP (BioGRID) [PMID 28431233]; TAF15 (BioGRID) [PMID 28431233]; TRA2A (BioGRID) [PMID 28431233].
MIR16-2 interacts with TRA2B (BioGRID) [PMID 28431233]; TRIM25 (BioGRID) [PMID 28431233]; UPF1 (BioGRID) [PMID 28431233]; UTP20 (BioGRID) [PMID 28431233]; YBX1 (BioGRID) [PMID 28431233]; YBX2 (BioGRID) [PMID 28431233]; YBX3 (BioGRID) [PMID 28431233]; ZC3H7A (BioGRID) [PMID 28431233]; ZC3H7B (BioGRID) [PMID 28431233]; ZFR (BioGRID) [PMID 28431233]; ZNF346 (BioGRID) [PMID 28431233].